# acute closed-angle glaucoma

Organism: Homo sapiens
Source: Harmonizome dataset DISEASES Text-mining Gene-Disease Association Evidence Scores
Set type: disease
Association: gene-disease associations from automated text-mining of biomedical literature
Measurement: association by text-mining

Genes (21):
- PYDC1 (pyrin domain containing 1)
- CTSA (cathepsin A)
- MFRP (membrane frizzled-related protein)
- RAMP2 (receptor activity modifying protein 2)
- PEX19 (peroxisomal biogenesis factor 19)
- NLRP1 (NLR family pyrin domain containing 1)
- CALCRL (calcitonin receptor like receptor)
- HSD17B1 (hydroxysteroid 17-beta dehydrogenase 1)
- PDE5A (phosphodiesterase 5A)
- ACKR5 (atypical chemokine receptor 5)
- SLC6A1 (solute carrier family 6 member 1)
- OPTN (optineurin)
- NLRP3 (NLR family pyrin domain containing 3)
- MYOC (myocilin)
- CYP1B1 (cytochrome P450 family 1 subfamily B member 1)
- ADM (adrenomedullin)
- CARD17P (caspase recruitment domain family member 17, pseudogene)
- PLAT (plasminogen activator, tissue type)
- ALPI (alkaline phosphatase, intestinal)
- CASP8 (caspase 8)
- TLR4 (toll like receptor 4)
